microRNA set: BRD2
Species: Homo sapiens
Database: miEAA, miRTarBase mature

microRNAs (34):
hsa-let-7b-5p, hsa-let-7c-5p, hsa-miR-1229-3p, hsa-miR-1343-5p, hsa-miR-143-3p, hsa-miR-204-5p, hsa-miR-296-3p, hsa-miR-3065-5p, hsa-miR-3136-5p, hsa-miR-3144-5p, hsa-miR-3150a-3p, hsa-miR-3175, hsa-miR-4439, hsa-miR-4513, hsa-miR-455-3p, hsa-miR-4685-5p, hsa-miR-4770, hsa-miR-484, hsa-miR-504-5p, hsa-miR-505-5p, hsa-miR-6088, hsa-miR-615-3p, hsa-miR-6763-5p, hsa-miR-6825-5p, hsa-miR-6837-5p,
hsa-miR-6855-3p, hsa-miR-6857-3p, hsa-miR-7113-5p, hsa-miR-7159-5p, hsa-miR-769-3p, hsa-miR-877-5p, hsa-miR-92a-3p, hsa-miR-939-5p, hsa-miR-940
